Organism: Mus musculus
Source: MouseCyc, ConsensusPathDB

Genes (3):
Akr1a1, Cryl1, Dcxr

Pathway: D-glucuronate degradation I
